Relations of Homo sapiens ZRANB2 in MSigDB transcription factor motif sets, through Pathway Commons

ZRANB2 has its expression controlled by ELK1; GABPA; GABPB2; STAT1.